GUUCAGA
Mus musculus, miEAA, miRBase Seed family mature

microRNAs (2):
mmu-miR-6948-5p mmu-miR-743b-5p
